PRDM14 (PR/SET domain 14)
Homo sapiens, ChEA3 tissue library, hematopoietic

Content: genes co-expressed with the factor in samples of this tissue

Co-expressed genes (300):
LCN15 RPL29P25 ATP6V0D2 STPG1 IYD ZBTB8B DRAXIN PRKY SLC7A14 RP1-34L19.1 FLT3LG ITIH5 PGBD4 TCF23 PXYLP1 RYR3 KSR2 RP11-529A4.16 HAMP USP9YP15 RP11-110F24.1 FBXO44 DEFB135 SPP2 ZFP42
PRELP MOGAT3 RP11-134C1.1 ATP8B5P RP11-98L5.5 SCNN1G ZNF382 AC073143.1 IFNWP18 LGI1 ADAM20P2 AGXT RP11-500G9.1 RP11-15D14.1 CTD-2367A17.1 RP11-326K13.2 ZNF483 EI24P1 APOA2 OR5T2 OR7A15P OR14J1 RP11-511B23.4 TNRC18P2 RP11-196G18.1
DENND2A FER1L4 GRXCR1 RFTN2 HRH4 SPATA31E2P CEACAM20 RP11-382D8.5 RP11-617J18.1 RP11-160C18.5 IFNA16 ZNF843 TACC2 GGT6 TNRC18P3 SSTR2 MIR9-1HG KRT31 SRARP OR6C76 RP11-515E23.1 NPFFR1 FAM231A DEFB134 FTLP6
PIGR KCNE4 VTI1BP2 RP4-701O16.5 ACYP2 ASB18 VN1R46P USP9YP36 RERG TMEM130 ODF2L FBLIM1 SPATA9 TMEM61 RP11-550A18.1 RP11-114M1.3 RP11-77H9.1 RP11-93O14.1 TRIM60P15 MAS1 RNF207 SLC28A2 MYOG ARPIN SLC1A6
RPS17P15 Z97634.3 YWHAQP5 RP11-1016B18.1 EFCAB12 EYS RP11-455G16.1 SLC25A16 ZNF793 CHRNB4 GALR1 TPTE2P2 HAP1 RPS3AP6 MYH7B ARF4P4 NPHP1 ZFAND6P1 HES2 VGLL2 RPS3AP26 LPAR3 TNNT2 C6orf132 ROBO1
RP11-333E13.4 CHST6 TMEM68 APBA3 PPP5D1P RPS6P23 PLPP2 SLC29A4 AL354828.1 SFTPB GPLD1 TRBV12-5 PCARE TRMT9B TMEM40 RP13-130D24.1 GLB1L3 COX6B2 ATCAY RP11-285M22.2 PDE4C AP1S3 CA5A CNNM1 DENND2C
SPATA21 MYCBPAP RP11-548N1.1 RP11-286N22.8 STAP2 AC018696.4 CH17-333M13.2 PDE6A CELA2A TLCD2 CFAP221 KCTD19 GSG1 IMPG2 VSIG1 LRRC74B DCAF4L1 AC007326.9 MYO15A RP1-296G17.3 CCDC198 MOBP HTR3B FUT2 CYP1A2
MCMDC2 BCO2 SULT2A1 SAMD5 CEP126 LASP1NB CEP43 TRMT10B NUP58P1 AC073065.3 TLN2 SCN3B ACTR3C ZNF19 CATSPERG CTRC RGS9 TYRO3 C10orf143 ZNF554 TSLIG3C DACT3 UGT8 SYNPO2L P2RX5-TAX1BP3
TSPAN10 TRPV3 PKD1L2 SLC30A2 PRKN MPPED2 POPDC1 RPP14 SH2D3A FBXO27 DCHS2 C3orf70 MAPT TTC22 CTB-20D2.1 TINAGL1 TMT1AP1 VSTM4 TMC7 CDC20B TRIM16L RP11-44F14.1 RP11-256G5.1 FRMPD1 CCDC27
OR5AN2P EML1 DNAL1 STRA6 AS3MT ADGRF1 DISP2 AC073657.1 RIMS2 OR10R1P RGPD5 CCDC40 RBFOX3 SPRED3 ZIM3 AL353898.1 PSPN HMGB1P39 SLC35F4 OR7D2 RP11-58E21.1 PRR19 SERPINA10 AC005086.3 ZBTB8A
PLA2G4C GTF2IP7 STMND1 EFCAB5 CDON SIM2 RAET1L OTUD7B LINC03042 FAM166AP2 KIR3DX1 PLCD3 CEP76 CATSPERB KCNH6 PTK6 ZNF716 HSPA2 KLB ZNF774 CIBAR1P2 SLC25A45 MDS2 USHBP1 PCDHB1
G6PC1 RP11-15G8.1 CTC-543D15.1 RSPH10B HSPA4L GHR ARHGDIG AC006153.3 SYP CTD-2547L16.3 KB-1980E6.2 CACNG6 ZBTB3 IPO5P1 RPLP0P2 SBF2 CFAP74 PLEKHH1 GALNT9 MTRF1LP1 FFAR4 TFAP4 LRRC57 RPS3AP5 NOTO
